Organism: Mus musculus
Source: Alliance of Genome Resources curated wild-type expression
Aspect: anatomical structure

Genes expressed here (45):
- Slc12a5 (solute carrier family 12, member 5): (TS23, RNA in situ) PMID:14648690; (TS26, RNA in situ) PMID:14648690; 2 more
- Fgf4 (fibroblast growth factor 4): (TS24, RNA in situ) PMID:19544582
- Fgf5 (fibroblast growth factor 5): (TS24, RNA in situ) PMID:19544582
- Rgmb (repulsive guidance molecule family member B): (TS24, RNA in situ) PMID:23457482
- Sema3a (sema domain, immunoglobulin domain (Ig), short basic domain, secreted, (semaphorin) 3A): (TS27, RNA in situ) PMID:9204478; (TS25, RNA in situ) PMID:9204478; 1 more
- Plagl1 (pleiomorphic adenoma gene-like 1): (TS26, immunohistochemistry) PMID:21592321
- Etv5 (ets variant 5): (TS24, RNA in situ) PMID:19544582
- Epha4 (Eph receptor A4): (TS22, immunohistochemistry) PMID:33055198; (TS25, immunohistochemistry) PMID:33055198; 5 more
- Fgfr2 (fibroblast growth factor receptor 2): (TS24, RNA in situ) PMID:19544582
- Unc5b (unc-5 netrin receptor B): (TS24, RNA in situ) PMID:23457482
- Atp1a3 (ATPase, Na+/K+ transporting, alpha 3 polypeptide): (TS24, RNA in situ) PMID:8203495
- Nr2f2 (nuclear receptor subfamily 2, group F, member 2): (TS26, immunohistochemistry) PMID:24466353
- Igf2r (insulin-like growth factor 2 receptor): (TS25, RNA in situ) PMID:1319896
- Neto2 (neuropilin (NRP) and tolloid (TLL)-like 2): (TS23, RNA in situ) PMID:15464227
- Mef2c (myocyte enhancer factor 2C): (TS25, RNA in situ) PMID:9188042; (TS25, immunohistochemistry) PMID:9188042
- Calb1 (calbindin 1): (TS27, immunohistochemistry) PMID:21592321; (TS27, immunohistochemistry) PMID:19380719; 3 more
- Etv4 (ets variant 4): (TS24, RNA in situ) PMID:19544582
- Skor2 (SKI family transcriptional corepressor 2): (TS25, immunohistochemistry) PMID:28542916; (TS25, immunohistochemistry) PMID:33055198; 5 more
- Fgf1 (fibroblast growth factor 1): (TS24, RNA in situ) PMID:19544582
- Foxp2 (forkhead box P2): (TS22, immunohistochemistry) PMID:33055198; (TS23, immunohistochemistry) PMID:33055198; 5 more
- Fgfrl1 (fibroblast growth factor receptor-like 1): (TS24, RNA in situ) PMID:19544582
- Foxp4 (forkhead box P4): (TS26, immunohistochemistry) PMID:41236144; (TS23, immunohistochemistry) PMID:41236144; 1 more
- Mir344c (microRNA 344c): (TS25, RNA in situ) PMID:27034842
- Lepr (leptin receptor): (TS24, RNA in situ) PMID:10854577
- Rere (arginine glutamic acid dipeptide (RE) repeats): (TS26, immunohistochemistry) PMID:24466353
- Fgf10 (fibroblast growth factor 10): (TS24, RNA in situ) PMID:19544582
- Farp2 (FERM, RhoGEF and pleckstrin domain protein 2): (TS24, RNA in situ) PMID:12935915; (TS25, RNA in situ) PMID:12935915
- Fgfr1 (fibroblast growth factor receptor 1): (TS24, RNA in situ) PMID:19544582
- Fgf6 (fibroblast growth factor 6): (TS24, RNA in situ) PMID:19544582
- Mir344b (microRNA 344b): (TS25, RNA in situ) PMID:27034842
- Lmo4 (LIM domain only 4): (TS23, RNA in situ) PMID:19111533
- Foxp1 (forkhead box P1): (TS26, immunohistochemistry) PMID:41236144; (TS23, immunohistochemistry) PMID:41236144
- Rgma (repulsive guidance molecule family member A): (TS24, RNA in situ) PMID:23457482
- Unc5d (unc-5 netrin receptor D): (TS24, RNA in situ) PMID:23457482
- Neo1 (neogenin): (TS24, RNA in situ) PMID:23457482
- Psap (prosaposin): (TS23, immunohistochemistry) PMID:15469878
- Pcdh10 (protocadherin 10): (TS24, immunohistochemistry) PMID:28542916; (TS24, immunohistochemistry) PMID:33055198; 11 more
- Fgf9 (fibroblast growth factor 9): (TS24, RNA in situ) PMID:19544582
- Fgf15 (fibroblast growth factor 15): (TS24, RNA in situ) PMID:19544582
- Maco1 (macoilin 1): (TS25, RNA in situ) PMID:15255972
- Slc32a1 (solute carrier family 32 (GABA vesicular transporter), member 1): (TS25, immunohistochemistry) PMID:17134779
- Unc5a (unc-5 netrin receptor A): (TS24, RNA in situ) PMID:23457482
- Fgf3 (fibroblast growth factor 3): (TS24, RNA in situ) PMID:19544582
- Unc5c (unc-5 netrin receptor C): (TS24, RNA in situ) PMID:23457482
- Syp (synaptophysin): (TS25, immunohistochemistry) PMID:17134779

Structure: cerebellum Purkinje cell cluster
Identifier: EMAPA:36601
Parent terms: part of cerebellum
